# sensory perception of pain (GO:0019233)

Organism: Danio rerio
Source: FishEnrichr library GO Biological Process GeneRIF Predicted zscore
Set type: genes predicted for the term from their co-expression with genes already linked to it

Genes (72):
- npas4a (neuronal PAS domain protein 4a)
- mapk8ip3 (mitogen-activated protein kinase 8 interacting protein 3)
- nr4a3 (nuclear receptor subfamily 4, group A, member 3)
- nrxn2a (neurexin 2a)
- ntrk2b (neurotrophic tyrosine kinase, receptor, type 2b)
- fgf1a (fibroblast growth factor 1a)
- slc4a1b (solute carrier family 4 member 1b (Diego blood group))
- clcn2b (chloride voltage-gated channel 2b)
- reep6 (receptor accessory protein 6)
- nsfa (N-ethylmaleimide-sensitive factor a)
- sema6a (sema domain, transmembrane domain (TM), and cytoplasmic domain, (semaphorin) 6A)
- hsp70.3 (heat shock cognate 70-kd protein, tandem duplicate 3)
- fgf23 (fibroblast growth factor 23)
- zbtb33 (zinc finger and BTB domain containing 33)
- clstn1 (calsyntenin 1)
- pth2 (parathyroid hormone 2)
- snap25a (synaptosome associated protein 25a)
- aicda (activation induced cytidine deaminase)
- draxina (dorsal inhibitory axon guidance protein a)
- tgfb1a (transforming growth factor, beta 1a)
- pcdh19 (protocadherin 19)
- slit1a (slit homolog 1a (Drosophila))
- abrab (actin binding Rho activating protein b)
- nphs1 (NPHS1 adhesion molecule, nephrin)
- zic3 (zic family member 3 heterotaxy 1 (odd-paired homolog, Drosophila))
- ly86 (lymphocyte antigen 86)
- ndr2 (nodal-related 2)
- LOC100149700
- elovl5 (ELOVL fatty acid elongase 5)
- dnaaf11 (dynein axonemal assembly factor 11)
- mul2 (mitochondrial E3 ubiquitin protein ligase 2)
- msi2b (musashi RNA-binding protein 2b)
- nr5a1a (nuclear receptor subfamily 5, group A, member 1a)
- tcf7l2 (transcription factor 7 like 2)
- pax7a (paired box 7a)
- tgfbi (transforming growth factor, beta-induced)
- pcdh15a (protocadherin-related 15a)
- zdhhc16a (zDHHC palmitoyltransferase 16a)
- hsp90aa1.2 (heat shock protein 90 alpha family class A member 1, tandem duplicate 2)
- asic1a (acid sensing ion channel subunit 1a)
- elavl4 (ELAV like RNA binding protein 4)
- lurap1 (leucine rich adaptor protein 1)
- olfm1b (olfactomedin 1b)
- galr2b (galanin receptor 2b)
- ifng1r (interferon gamma related)
- nsmfb (NMDA receptor synaptonuclear signaling and neuronal migration factor b)
- kif1b (kinesin family member 1B)
- mtf1 (metal-regulatory transcription factor 1)
- cyp19a1a (cytochrome P450 family 19 subfamily A member 1a)
- atp6v0cb (ATPase H+ transporting V0 subunit cb)
- scube1 (signal peptide, CUB domain, EGF-like 1)
- sim1a (SIM bHLH transcription factor 1a)
- lef1 (lymphoid enhancer binding factor 1)
- stmn4 (stathmin-like 4)
- mef2cb (myocyte enhancer factor 2cb)
- twsg1a (twisted gastrulation BMP signaling modulator 1a)
- pth4 (parathyroid hormone 4)
- gpr151 (G protein-coupled receptor 151)
- gdnfa (glial cell derived neurotrophic factor a)
- avpr1ab (arginine vasopressin receptor 1Ab)
- gcgrb (glucagon receptor b)
- spon1b (spondin 1b)
- atp6v1b2b (ATPase H+ transporting V1 subunit B2b)
- lmx1bb (LIM homeobox transcription factor 1, beta b)
- celf2 (cugbp, Elav-like family member 2)
- cyp21a2 (cytochrome P450 family 21 subfamily A member 2)
- atp6v1h (ATPase H+ transporting V1 subunit H)
- dkk3a (dickkopf WNT signaling pathway inhibitor 3a)
- appb (amyloid beta precursor protein b)
- kif5aa (kinesin family member 5A, a)
- ldb2a (LIM domain binding 2a)
- spred2b (sprouty related EVH1 domain containing 2b)
